cfa-miR-8871
Canis lupus familiaris, miRDB v6.0

Method: targets predicted by MirTarget, scored from 50 to 100; a score above 80 is most likely real

Predicted targets, score 80 to 90 (92):
- ABCD2 (ATP binding cassette subfamily D member 2)
- ABI1 (abl interactor 1)
- ADAMTS6 (ADAM metallopeptidase with thrombospondin type 1 motif 6)
- ADPRH (ADP-ribosylarginine hydrolase)
- AKR7A2 (aldo-keto reductase family 7 member A2)
- AMD1 (adenosylmethionine decarboxylase 1)
- ATRNL1 (attractin like 1)
- C1QL2 (complement C1q like 2)
- CAMKK2 (calcium/calmodulin dependent protein kinase kinase 2)
- CCDC88A (coiled-coil domain containing 88A)
- CCNL2 (cyclin L2)
- CDC6 (cell division cycle 6)
- CENPK (centromere protein K)
- CFHR5 (complement factor H related 5)
- CNOT4 (CCR4-NOT transcription complex subunit 4)
- COL19A1 (collagen type XIX alpha 1 chain)
- CYSLTR1 (cysteinyl leukotriene receptor 1)
- DAAM1 (dishevelled associated activator of morphogenesis 1)
- DAB2IP (DAB2 interacting protein)
- DYNAP (dynactin associated protein)
- EIF4E (eukaryotic translation initiation factor 4E)
- EMB (embigin)
- EML4 (EMAP like 4)
- ERCC6 (ERCC excision repair 6, chromatin remodeling factor)
- EXOC1 (exocyst complex component 1)
- FAM76B (family with sequence similarity 76 member B)
- FBXL3 (F-box and leucine rich repeat protein 3)
- GINS4 (GINS complex subunit 4)
- GRHL3 (grainyhead like transcription factor 3)
- HIVEP2 (HIVEP zinc finger 2)
- HMGCLL1 (3-hydroxy-3-methylglutaryl-CoA lyase like 1)
- HSPA12A (heat shock protein family A (Hsp70) member 12A)
- HSPA2 (heat shock protein family A (Hsp70) member 2)
- HYCC2 (hyccin PI4KA lipid kinase complex subunit 2)
- IL1RAPL1 (interleukin 1 receptor accessory protein like 1)
- JKAMP (JNK1/MAPK8 associated membrane protein)
- KCND2 (potassium voltage-gated channel subfamily D member 2)
- KCTD4 (potassium channel tetramerization domain containing 4)
- KLF18 (KLF transcription factor 18)
- LOC491957 (doublesex- and mab-3-related transcription factor C2)
- MBTPS1 (membrane bound transcription factor peptidase, site 1)
- MIER1 (MIER1 transcriptional regulator)
- MKRN2 (makorin ring finger protein 2)
- MORF4L2 (mortality factor 4 like 2)
- MRAP (melanocortin 2 receptor accessory protein)
- MRPL41 (mitochondrial ribosomal protein L41)
- NEXMIF (neurite extension and migration factor)
- NFYC (nuclear transcription factor Y subunit gamma)
- NMUR2 (neuromedin U receptor 2)
- NOAZFP (nucleolar atypical zinc finger)
- NR2F2 (nuclear receptor subfamily 2 group F member 2)
- NRBF2 (nuclear receptor binding factor 2)
- PANK1 (pantothenate kinase 1)
- PDE4D (phosphodiesterase 4D)
- PIK3C2G (phosphatidylinositol-4-phosphate 3-kinase catalytic subunit type 2 gamma)
- PMP22 (peripheral myelin protein 22)
- POLR1D (RNA polymerase I and III subunit D)
- POU1F1 (POU class 1 homeobox 1)
- PRKCI (protein kinase C iota)
- PRR16 (proline rich 16)
- RAB34 (RAB34, member RAS oncogene family)
- RGS18 (regulator of G protein signaling 18)
- SAMD9L (sterile alpha motif domain containing 9 like)
- SCAMP1 (secretory carrier membrane protein 1)
- SESN3 (sestrin 3)
- SGCB (sarcoglycan beta)
- SLC25A53 (solute carrier family 25 member 53)
- SMTNL1 (smoothelin like 1)
- SNX6 (sorting nexin 6)
- SOHLH2 (spermatogenesis and oogenesis specific basic helix-loop-helix 2)
- SPRED1 (sprouty related EVH1 domain containing 1)
- SRPK2 (SRSF protein kinase 2)
- TAF9B (TATA-box binding protein associated factor 9b)
- TAGAP (T cell activation RhoGTPase activating protein)
- TBC1D15 (TBC1 domain family member 15)
- TFDP2 (transcription factor Dp-2)
- TMEM181 (transmembrane protein 181)
- TMEM33 (transmembrane protein 33)
- TNFRSF11B (TNF receptor superfamily member 11b)
- TNKS (tankyrase)
- TSHZ3 (teashirt zinc finger homeobox 3)
- TYRP1 (tyrosinase related protein 1)
- UBQLN2 (ubiquilin 2)
- UBXN2A (UBX domain protein 2A)
- ULK2 (unc-51 like autophagy activating kinase 2)
- VAPA (VAMP associated protein A)
- WIPF1 (WAS/WASL interacting protein family member 1)
- ZCCHC9 (zinc finger CCHC-type containing 9)
- ZNF397 (zinc finger protein 397)
- ZNF516 (zinc finger protein 516)
- ZNF599 (zinc finger protein 599)
- ZNF827 (zinc finger protein 827)

Predicted targets, score 90 to 100 (41):
- AGMO (alkylglycerol monooxygenase)
- AMOT (angiomotin)
- ATL2 (atlastin GTPase 2)
- AXIN2 (axin 2)
- CCDC3 (coiled-coil domain containing 3)
- CLTA (clathrin light chain A)
- CLTC (clathrin heavy chain)
- CSPP1 (centrosome and spindle pole associated protein 1)
- CTDSPL2 (CTD small phosphatase like 2)
- DCTN6 (dynactin subunit 6)
- DEPTOR (DEP domain containing MTOR interacting protein)
- DHTKD1 (dehydrogenase E1 and transketolase domain containing 1)
- DKK2 (dickkopf WNT signaling pathway inhibitor 2)
- DYNC1I2 (dynein cytoplasmic 1 intermediate chain 2)
- ERG (ETS transcription factor ERG)
- ERRFI1 (ERBB receptor feedback inhibitor 1)
- FBXL14 (F-box and leucine rich repeat protein 14)
- FLRT2 (fibronectin leucine rich transmembrane protein 2)
- KLF3 (KLF transcription factor 3)
- LOC481834 (cysteine-rich secretory protein 2)
- LRP12 (LDL receptor related protein 12)
- MBLAC2 (metallo-beta-lactamase domain containing 2)
- MEF2C (myocyte enhancer factor 2C)
- NRG3 (neuregulin 3)
- OSTN (osteocrin)
- PICALM (phosphatidylinositol binding clathrin assembly protein)
- RAPGEF2 (Rap guanine nucleotide exchange factor 2)
- RNPC3 (RNA binding region (RNP1, RRM) containing 3)
- ROCK1 (Rho associated coiled-coil containing protein kinase 1)
- RUFY2 (RUN and FYVE domain containing 2)
- SIMC1 (SUMO interacting motifs containing 1)
- SLC25A21 (solute carrier family 25 member 21)
- SOCS6 (suppressor of cytokine signaling 6)
- TAB2 (TGF-beta activated kinase 1 (MAP3K7) binding protein 2)
- TRPS1 (transcriptional repressor GATA binding 1)
- TWF1 (twinfilin actin binding protein 1)
- VEZF1 (vascular endothelial zinc finger 1)
- WASHC4 (WASH complex subunit 4)
- WSB1 (WD repeat and SOCS box containing 1)
- ZNF148 (zinc finger protein 148)
- ZNF384 (zinc finger protein 384)

Transcript models since retired from RefSeq, score 80 or more (218):
XM_014111995, XM_014118592, XM_014108267, XM_005623335, XM_005628793, XM_014119400, XM_014109213, XM_537432, XM_005642445, XM_005628579, XM_014110604, XM_014116787, XM_005637483, XM_014108217, XM_014109015, XM_005622630, XM_014113684, XM_014111041, XM_014119397, XM_005622297, XM_014116681, XM_005625421, XM_014106784, XM_014112730, XM_014116112,
XM_014110316, XM_003435186, XM_005629387, XM_005618295, XM_014111039, XM_005639911, XM_846157, XM_014119393, XM_014110817, XM_005626363, XM_005627829, XM_005618292, XM_014112848, XM_844788, XM_005630992, XM_544163, XM_014121598, XM_014118104, XM_014110709, XM_005618294, XM_014111840, XM_005641507, XM_014108584, XM_014118103, XM_014120448,
XM_005637931, XM_005620189, XM_540396, XM_014120446, XM_014120449, XM_014108215, XM_014115928, XM_014119395, XM_014106766, XM_846524, XM_014110710, XM_014109215, XM_532635, XM_014115688, XM_014122454, XM_014115764, XM_014106774, XM_005641499, XM_014111709, XM_540941, XM_005641705, XM_014109167, XM_014120447, XM_005641706, XM_005636204,
XM_005620188, XM_003433414, XM_005623333, XM_005622836, XM_544080, XM_005639587, XM_014108270, XM_014122433, XM_005628867, XM_014110813, XM_014121203, XM_014118591, XM_005641707, XM_014108268, XM_014113679, XM_005615318, XM_549199, XM_014118601, XM_014113685, XM_014122443, XM_005615503, XM_005627035, XM_005620193, XM_014113678, XM_014118028,
XM_014122410, XM_014115882, XM_014109765, XM_005625415, XM_005634531, XM_005623441, XM_005615303, XM_014111857, XM_014107742, XM_005630993, XM_014111409, XM_005627034, XM_005641708, XM_014116120, XM_846752, XM_005638127, XM_014108721, XM_014106775, XM_014112849, XM_005629385, XM_005631816, XM_014117535, XM_003433553, XM_014109217, XM_005625412,
XM_005618124, XM_014109528, XM_005615301, XM_847279, XM_005620195, XM_005630973, XM_014117292, XM_844180, XM_549041, XM_014110275, XM_534289, XM_014110821, XM_003435650, XM_005626529, XM_005638360, XM_014110707, XM_005639910, XM_014108583, XM_014108724, XM_542589, XM_005634532, XM_014110301, XM_003435590, XM_851686, XM_014108269,
XM_005630974, XM_005629095, XM_005637367, XM_005627039, XM_545140, XM_541145, XM_014110904, XM_014114433, XM_014119521, XM_014108689, XM_014118916, XM_534452, XM_014120096, XM_005638736, XM_005634534, XM_014106773, XM_548205, XM_014116684, XM_005623332, XM_005626436, XM_005636716, XM_014117392, XM_014112930, XM_014111841, XM_014119394,
XM_547295, XM_014110708, XM_005618291, XM_005627037, XM_014122467, XM_005618318, XM_542575, XM_014113681, XM_005615305, XM_014111708, XM_005618293, XM_014121236, XM_005628742, XM_005630970, XM_014121776, XM_005638358, XM_005617441, XM_014115714, XM_014110360, XM_005623334, XM_014108722, XM_014120800, XM_014106627, XM_014113683, XM_535279,
XM_848173, XM_014115851, XM_014116683, XM_005625422, XM_014115927, XM_544843, XM_005637228, XM_014118027, XM_845216, XM_014109376, XM_014115929, XM_005638768, XM_014118102, XM_005631964, XM_005620194, XM_003433555, XM_014111856, XM_014119396
